Organism: Homo sapiens
Source: ChEA3 tissue library, fibroblast
Content: genes co-expressed with the factor in samples of this tissue

Co-expressed genes (300):
AC109829.1, IQUB, SPATA12, RP11-349G13.3, CBY3, PAIP1, SNX14, ANKRD20A2P, FAM86MP, RP11-752P2.1, RP11-644F5.17, IGKV1OR2-1, CYCSP30, RP11-804M7.2, XXBAC-BPG170G13.31, RP11-313E19.1, OR2F2, ASIC5, CUL4AP1, MTND3P2, TMCC2, AP3S1, COMMD2, HNRNPLL, SOSTDC1,
UBE2D3, MORF4L2, CAPZA2, MRFAP1L1, RP11-385D13.1, MRPS35, CD164, ARL2BPP1, ANAPC10, RP11-403P17.5, EID1, RP1-136J15.5, BCAP29, SLC25A46, TSPAN3, ADORA2B, INS-IGF2, RP11-804F13.2, TXNL1, ARPC5, SEMA6D, C5orf47, DPY19L1P2, PRPS2, CNBP,
CALM2, ELOVL4, DNAI3, APPBP2, TRMT61B, RAB1A, PSMD10, NR2E1, SUCLA2, KIF28P, UBR1, ZNF287, GIN1, RP11-710E1.1, C18orf32, ZNF222, YWHAZ, METTL5, ANKRD46, PCOTH, SH3BGRL, F2R, RP11-307O1.1, FIGNL1, SNX2,
RNF13, PPIL4, SNX3, SMG1P5, YWHAQ, UACA, SHOC2, RLIM, SMN2, VPS37A, TBCC, SYF2, AC006548.19, RWDD3, PPP1R3C, U82695.9, RANBP6, ATG3, RP11-299J3.6, SPATA31F3, AC084219.2, SMIM15, RNF151, ZNF610, OR7E14P,
TAS2R10, KDM4D, TRAPPC6B, CTC-232P5.4, ERLEC1, AKR1E2, SCP2, MINDY3, TGIF2P1, SRP9, TMEM167A, GHITM, BP-2168N6.3, ZNF14, DCUN1D5, AC069282.6, CELA1, MBD3L1, LYPLAL1, DCSTAMP, ZFAND6, PRDX3, PRKAR1A, RIOK2, GNG5,
LY96, GTPBP10, HAT1, MKLN1, ZNF230, ABC14-864958H18.2, CMPK1, SNRPCP3, C1GALT1P1, RP11-430A19.2, PSMD12, ADAM10, ZNF770, CHCHD4P3, ARF4, DNAJB9, SUSD4, CTD-2021K4.1, RP11-108A14.2, RCBTB1, TMEM230, ABCA1, RP11-667M19.4, CCDC90B, LLNLR-285B5.1,
RP11-592P9.3, AP005242.1, RP11-665E10.3, RP13-379L11.3, BET1, NAE1, PLPP6, RCHY1, NHLH1, ERICH6, KDSR, USP9YP13, ARHGAP12, HSPA14, UBA6, UBE2D1, TIMM17A, GOT2P3, ELMOD2, RIMOC1, LINC03124, DPM1, RP11-673D15.7, NUDT12, SLF2,
MICU2, HNRNPH2, HTR3E, ITM2B, TFG, UBE2E3, ACOT8, GABARAPL2, PDCD5, SNRPE, SPAG16, SEC23A, CD59, PLRG1, TMEM128, ARL15, ZNF805, SMG8, NXF3, SERINC1, ZBTB1, USP38, CH17-164J11.1, PSMA3, TVP23B,
TSG101, SEPTIN7, MMADHC, PPA1, AASDHPPT, IDI1, LSM5, TMEM126B, UBLCP1, HIPK3, GNPDA2, ORC5, OR4C46, ZNF175, MFF, CHM, SOCS4, TWF1, IFTAP, RPL39P34, PTGES3, CMC1, GYS2, FGF7P1, SUB1,
DDX5, RLIG1, UPRT, SELENOF, PSMD6, HMGN2P35, KRT10, PHTF1, AGGF1, TMEM243, RP5-1119A7.11, RRN3, RXYLT1, DCTN6, LNPEP, RP11-123C5.5, KRR1, TM9SF2, GGCT, RPL7L1P10, RNF6, GTF3C6, AP002962.1, ZSCAN32, GLRX3,
RAP1B, GPX8, MARCHF7, SESN3, CPE, ISCU, SCFD1, COPS8, NPPC, SUGCT, CTD-2540L5.9, EIF5A2P1, CDH6, BMS1P2, MFSD1, SAMTOR, GGNBP1, ACBD3, RP11-1365D11.1, MTCO3P9, RAB2A, ATP6V1D, NXT2, NDUFB3, OR4K2,
VCPKMT, DNM3, VPS41, PPP1R2, PYURF, PERP, MAT2B, RAB10, RNF14, RFPL2, C1GALT1C1L, SRP54, NXPE2, MTND4P32, FAM120B, STAM2, CUL5, BCAT1, UBB, SPCS2, PABIR1, CLRN1, THAP5, DZIP3, ADAM32

Transcription factor: ZNF112 (zinc finger protein 112)
